ABC-type peptide transporter activity
Gallus gallus, Gene Ontology annotations

Catalysis of the reaction: ATP + H2O + peptide(in) = ADP + phosphate + peptide(out). Peptides exported include alpha-hemolysin, cyclolysin, colicin V and siderophores from Gram-negative bacteria, and bacteriocin, subtilin, competence factor and pediocin from Gram-positive bacteria.

Identifier: GO:0015440
Synonyms: peptide ABC transporter
Parent terms: is a ABC-type transporter activity; is a peptide transmembrane transporter activity
Child terms with annotated genes: ABC-type peptide antigen transporter activity (2)
Aspect: molecular function
Evidence codes: IBA biological aspect of ancestor; IEA electronic annotation

Genes annotated directly (2):
- ABCB9 (ATP binding cassette subfamily B member 9): enables, IEA; IBA
- TAP2 (transporter 2, ATP binding cassette subfamily B member, MHCB region): enables, IEA

Further genes annotated to more specific terms (1):
TAP1
